Lower respiratory tract infection
Homo sapiens, DisGeNET, all sources

UMLS: C0149725
Class: Disease or Syndrome

Score 0.1 to 0.3 (1):
CRP

Score below 0.1, mostly text-mined (62):
- ALB (albumin)
- IL10 (interleukin 10)
- LCN2 (lipocalin 2)
- MBL2 (mannose binding lectin 2)
- ADRB2 (adrenoceptor beta 2)
- AGRP (agouti related neuropeptide)
- AVP (arginine vasopressin)
- B2M (beta-2-microglobulin)
- BGN (biglycan)
- CEL (carboxyl ester lipase)
- CFTR (CF transmembrane conductance regulator)
- CHI3L1 (chitinase 3 like 1)
- CSF3 (colony stimulating factor 3)
- DHFR (dihydrofolate reductase)
- DNASE1 (deoxyribonuclease 1)
- ENO1 (enolase 1)
- GPI (glucose-6-phosphate isomerase)
- GSTM1 (glutathione S-transferase mu 1)
- HMGB1 (high mobility group box 1)
- IFNG (interferon gamma)
- IGHG1 (immunoglobulin heavy constant gamma 1 (G1m marker))
- IGHG2 (immunoglobulin heavy constant gamma 2 (G2m marker))
- IGHG3 (immunoglobulin heavy constant gamma 3 (G3m marker))
- IL2 (interleukin 2)
- IL4 (interleukin 4)
- IL6 (interleukin 6)
- CXCL10 (C-X-C motif chemokine ligand 10)
- ITGAE (integrin subunit alpha E)
- LBR (lamin B receptor)
- LYZ (lysozyme)
- MMP16 (matrix metallopeptidase 16)
- NHS (NHS actin remodeling regulator)
- SERPINA1 (serpin family A member 1)
- PIP (prolactin induced protein)
- PRF1 (perforin 1)
- PTGIS (prostaglandin I2 synthase)
- PTX3 (pentraxin 3)
- RAC2 (Rac family small GTPase 2)
- CCL3 (C-C motif chemokine ligand 3)
- CCL5 (C-C motif chemokine ligand 5)
- CCL11 (C-C motif chemokine ligand 11)
- CCL13 (C-C motif chemokine ligand 13)
- TAC1 (tachykinin precursor 1)
- TLR2 (toll like receptor 2)
- VDR (vitamin D receptor)
- VEGFA (vascular endothelial growth factor A)
- PER2 (period circadian regulator 2)
- ARTN (artemin)
- TLR6 (toll like receptor 6)
- SLC9A6 (solute carrier family 9 member A6)
- SLC27A5 (solute carrier family 27 member 5)
- CNTRL (centriolin)
- CD160 (CD160 molecule)
- CDC42EP1 (CDC42 effector protein 1)
- B3GAT1 (beta-1,3-glucuronyltransferase 1)
- PGPEP1 (pyroglutamyl-peptidase I)
- MRTFA (myocardin related transcription factor A)
- ADAM33 (ADAM metallopeptidase domain 33)
- PARP9 (poly(ADP-ribose) polymerase family member 9)
- TIRAP (TIR domain containing adaptor protein)
- BATF2 (basic leucine zipper ATF-like transcription factor 2)
- PCSK9 (proprotein convertase subtilisin/kexin type 9)
